GO term: NLRP1 inflammasome complex assembly
Species: Canis lupus familiaris
Database: Gene Ontology annotations
Description: The aggregation, arrangement and bonding together of a set of components to form a NLRP1 inflammasome complex.
Identifier: GO:1904784
Synonyms: NALP1 inflammasome complex assembly; NALP1 inflammasome complex formation; NLRP1 inflammasome complex formation
Parent terms: is a canonical inflammasome complex assembly
Aspect: biological process
Evidence codes: IEA electronic annotation

Genes annotated directly (1):
- NLRP1 (NLR family pyrin domain containing 1): involved in, IEA
